Organism: Homo sapiens
Source: Harmonizome dataset PFOCR Pathway Figure Associations 2023
Set type: pathway

Genes (16):
- BCL10 (BCL10 immune signaling adaptor)
- CARD10 (caspase recruitment domain family member 10)
- CARD14 (caspase recruitment domain family member 14)
- CARD9 (caspase recruitment domain family member 9)
- FADD (Fas associated via death domain)
- LCK (LCK proto-oncogene, Src family tyrosine kinase)
- MALT1 (MALT1 paracaspase)
- PLCG1 (phospholipase C gamma 1)
- TAB1 (TGF-beta activated kinase 1 (MAP3K7) binding protein 1)
- TAB2 (TGF-beta activated kinase 1 (MAP3K7) binding protein 2)
- TAB3 (TGF-beta activated kinase 1 (MAP3K7) binding protein 3)
- TRADD (TNFRSF1A associated via death domain)
- TRAF2 (TNF receptor associated factor 2)
- TRAF5 (TNF receptor associated factor 5)
- TRAF6 (TNF receptor associated factor 6)
- ZAP70 (zeta chain of T cell receptor associated protein kinase 70)

Gene list: PMC3119514__F2
TNFA and TCR activation pathways (Pathway Figure Optical Character Recognition, )
Study: PMC3119514
Link: https://pfocr.wikipathways.org/figures/PMC3119514__F2.html
